Organism: Homo sapiens
Source: Enrichr library PFOCR Pathways 2023
Set type: genes read from a pathway figure of a published paper
Resource: https://pfocr.wikipathways.org/

Genes (14):
- WWP2 (WW domain containing E3 ubiquitin protein ligase 2)
- YBX1 (Y-box binding protein 1)
- SMAD1 (SMAD family member 1)
- SMAD2 (SMAD family member 2)
- ITCH (itchy E3 ubiquitin protein ligase)
- WWP1 (WW domain containing E3 ubiquitin protein ligase 1)
- TXNIP (thioredoxin interacting protein)
- SMURF2 (SMAD specific E3 ubiquitin protein ligase 2)
- EZH2 (enhancer of zeste 2 polycomb repressive complex 2 subunit)
- TGFB1 (transforming growth factor beta 1)
- NEDD4L (NEDD4 like E3 ubiquitin protein ligase)
- SMAD3 (SMAD family member 3)
- SMAD5 (SMAD family member 5)
- SMAD7 (SMAD family member 7)

Gene list: PMC7586430 F2
Study: PMC7586430
